Organism: Arabidopsis thaliana
Source: AGRIS AtRegNet

Unconfirmed direct targets, repressed (1):
GA3OX1

Transcription factor: AGF2 (AT3G55560)
